negative regulation of SMAD protein signal transduction
Mus musculus, Gene Ontology annotations

Any process that decreases the rate, frequency or extent of the SMAD protein signaling pathway.

Identifier: GO:0060392
Parent terms: is a regulation of SMAD protein signal transduction; is a negative regulation of transmembrane receptor protein serine/threonine kinase signaling pathway; is a negative regulation of intracellular signal transduction
Regulates: negatively regulates SMAD protein signal transduction
Aspect: biological process
Evidence codes: IBA biological aspect of ancestor; IDA direct assay; IEA electronic annotation; IMP mutant phenotype; ISO sequence orthology; ISS sequence or structural similarity

Genes annotated directly (10):
- Ccn3 (cellular communication network factor 3): acts upstream of positive effect, IMP PMID:23653360
- Emilin1 (elastin microfibril interfacer 1): involved in, IMP (occurs in aortic valve; part of aortic valve morphogenesis; part of negative regulation of transforming growth factor beta receptor signaling pathway) PMID:25056700
- Fam89b (family with sequence similarity 89, member B): involved in, IDA PMID:12646588; IBA
- Lrp1 (low density lipoprotein receptor-related protein 1): involved in, IMP (occurs in lung; part of negative regulation of transforming growth factor beta receptor signaling pathway; occurs in smooth muscle cell of the pulmonary artery; part of negative regulation of transforming growth factor beta receptor signaling pathway) PMID:31023188
- Ovol2 (ovo like zinc finger 2): involved in, IDA (part of negative regulation of transforming growth factor beta receptor signaling pathway) PMID:28455959
- Pmepa1 (prostate transmembrane protein, androgen induced 1): involved in, IDA PMID:20129061; ISS; ISO
- Ski (ski proto-oncogene): involved in, ISS; ISO; IEA
- Smad7 (SMAD family member 7): involved in, IMP PMID:18952608; IEA; ISO
- Tbx20 (T-box 20): acts upstream of or within, IDA PMID:19661464
- Ucma (upper zone of growth plate and cartilage matrix associated): involved in, IEA

Genes annotated directly: involved in, IEA; ISO (5):
Nog Crkl Smad6 Grem1 Dkk1

Genes annotated directly: involved in, ISO (7):
- Tgfbr3 (transforming growth factor, beta receptor III)
- Pin1 (peptidyl-prolyl cis/trans isomerase, NIMA-interacting 1)
- Xbp1 (X-box binding protein 1)
- Eng (endoglin)
- Pin1rt1 (peptidyl-prolyl cis/trans isomerase, NIMA-interacting 1, retrogene 1)
- Pparg (peroxisome proliferator activated receptor gamma)
- Cilp (cartilage intermediate layer protein, nucleotide pyrophosphohydrolase)

Genes annotated directly: involved in, ISS; IEA; ISO (4):
Eid2 Gdf15 Ldlrad4 Veph1
